# Banp

Organism: Mus musculus
Source: miEAA, miRTarBase mature

microRNAs (5):
- mmu-miR-3473c
- mmu-miR-5101
- mmu-miR-674-5p
- mmu-miR-1905
- mmu-miR-3473d
